Gene group: ATPase Na+/K+ transporting subunits (ATP1)
Species: Homo sapiens
Database: HGNC gene groups
Identifier: HGNC group 1208
Parent terms: subgroup of P-type ATPases

Members (7):
- ATP1A1 (ATPase Na+/K+ transporting subunit alpha 1)
- ATP1A2 (ATPase Na+/K+ transporting subunit alpha 2)
- ATP1A3 (ATPase Na+/K+ transporting subunit alpha 3)
- ATP1A4 (ATPase Na+/K+ transporting subunit alpha 4)
- ATP1B1 (ATPase Na+/K+ transporting subunit beta 1)
- ATP1B2 (ATPase Na+/K+ transporting subunit beta 2)
- ATP1B3 (ATPase Na+/K+ transporting subunit beta 3)
